GO term: monocarboxylic acid transport
Species: Arabidopsis thaliana
Database: Gene Ontology annotations
Description: The directed movement of monocarboxylic acids into, out of or within a cell, or between cells, by means of some agent such as a transporter or pore.
Identifier: GO:0015718
Parent terms: is a carboxylic acid transport
Child terms with annotated genes: pyruvate transport (6); phosphoenolpyruvate transport (4); lactate transport (1); biotin transport (1); pantothenate transmembrane transport (1); fatty acid transport (18); aldonate transmembrane transport (8); abscisic acid transport (6); glycolate transport (2); nicotinate transport (1)
Aspect: biological process
Evidence codes: IEA electronic annotation

Genes annotated directly (2):
- AT4G22840 (Sodium Bile acid symporter family): involved in, IEA
- BAT5 (bile acid transporter 5): involved in, IEA

Further genes annotated to more specific terms (42):
PLA2-ALPHA, APE2, ABCA9, NIP2;1, AT3G61680, AT4G14695, AT4G03950, PLA2-DELTA, ABCD1, GPT1, PLA2-BETA, ABCG25, NRT1:2, AT4G22310, AT5G20090, ABCG11, NiaP, AT5G52050, AT1G33265, PPT2, LrgB, AT1G50740, AT4G05590, ABCG40, ACBP3,
AT3G43520, CUE1, AT2G26240, AT2G38550, AT4G29070, GPT2, BASS2, AT5G17630, SUC5, AT2G48130, AT3G57280, ABCG30, AT3G20510, AT1G78560, NHD1, PLA2-GAMMA, ABCG31
